PMC6206158 F1
Homo sapiens, Enrichr library PFOCR Pathways 2023

Study: PMC6206158
Set type: genes read from a pathway figure of a published paper
Resource: https://pfocr.wikipathways.org/

Genes (17):
C1S, C1S1, C1S2, C3, C4A, C4B, C6, CD46, CD55, CD55B, CD59, CD59B, CR1, FH, FLNB, MASP1, MASP2
